Disease: peroxisome biogenesis disorder 6A
Species: Mus musculus
Database: Alliance of Genome Resources disease annotations
Description: A Zellweger syndrome that has material basis in homozygous or compound heterozygous mutation in the PEX10 gene on chromosome 1p36.
Identifier: DOID:0080481
Synonyms: PBD6A; Peroxisome Biogenesis Disorder 6A (Zellweger)
Parent terms: is a peroxisomal biogenesis disorder; is a Zellweger syndrome
Evidence codes: IEA electronic annotation

Associated genes (1):
- Pex10 (peroxisomal biogenesis factor 10): implicated via orthology, IEA based on PEX10 (Hsa)
